RHOH
Homo sapiens, miEAA, NPInter mature

microRNAs (3):
- hsa-miR-365a-3p
- hsa-miR-365b-3p
- hsa-miR-431-5p
